# KLF13 (KLF transcription factor 13)

Organism: Homo sapiens
Source: ChEA3 tissue library, upper GI
Content: genes co-expressed with the factor in samples of this tissue

Co-expressed genes (300):
TRIM25, TBC1D16, BLTP2, KLHL11, TMC5, DKC1, DDX39B, UBAP2, NPM1P14, EIF4A2, CMTM4, ADCY3, RABGGTB, UBAP2L, HS6ST1P1, DPP9, SCAND3, MGAT5, RACK1, RPL3, BLTP3A, WBP1, EIF4EBP2, GNL3, SPPL2B,
SIAE, NOP53, CCAR1, HES7, EEF1A1P5, DNAJC5, ADCY9, RPL21, RPL4, RANBP1, RPL23A, CTC1, RP11-701H24.9, CSKMT, DENND11, SETP5, TPSD1, TFCP2L1, NCR3LG1, TAF1D, RPL6P27, TMEM107, SNHG32, NOP56, TPSB2,
TRO, EWSR1, MICALL1, VMP1, UST, EDEM1, CCDC85C, PDXK, H4C16, JADE2, GATA2, CDC5L, GNPTAB, SRP68, ZNF75A, NOP58, C19orf48P, LLGL1, PSD4, SAP30L, RBMX, A4GALT, PHB2, MGAT4B, EIF4A1,
FOSL2, CASTOR2, PLXNA1, ARHGEF37, HIPK2, HTT, MAGED4, FEM1B, MEPCE, AAK1, NDUFS7, FOXK1, EIF4G2, SPATA31H1, ADAM15, RP11-345J4.3, DAB2IP, ZC3HAV1, EPAS1, ILRUN, IGF2R, RPS4XP22, SBF1, ZMYM2, ERF,
UNC5B, AC007318.5, FSD2, FASTKD4, RXRA, C22orf23, SACK1F, ARAP1, TATDN2P2, H4C5, H2AC7, ATP2A2, GRAMD4, ENO1P4, RPL17, C2orf42, MTHFR, UBE4B, VAC14, UCK2, SHC3, ZCCHC14, ALPK3, NDST1, FZD4,
PKD1P5, MAPKAPK2, RP11-490H24.5, TPSAB1, MAFG, CDS2, NR2C2, LMTK2, GDF7, AOX1, C3, CELSR2, HPS6, LRP1, KLHL36, AMBRA1, AMER1, GPR107, KCNAB1, ADRB2, IL6STP1, SIGLEC1, CAMTA2, COX7C, RPL7A,
ENTPD7, ACP2, TMEM181, IGHD, POM121B, FURIN, PCNX1, ZC3H4, CDC42BPB, AL513122.2, MAPK9, RP3-468K18.7, MAVS, PCNX3, PODXL, MUS81, MSNP1, PTPRS, KMT2D, MFHAS1, SGK1, RP5-875O13.7, RPS6KA2, UQCRFS1P1, FAM53B,
RP11-51L5.7, SLC36A1, RP11-497H16.8, MGAT3, PPP1R16B, IKZF1, ZNF710, SLC45A3, DNASE1L1, CYB561D1, GAS2L1, KHNYN, ACAP3, AP1G1, GFOD1, KREMEN1, CSF2RB, TXNDC11, TMEM94, UNC119B, TMEM87B, NACC2, SLC7A1, STIMATE, AGO2,
RP1-47A17.1, AF131216.1, TBC1D2B, NLRC5, SECTM1, MEGF8, TGFBR1, CH17-385C13.2, SLC45A4, TNFRSF17, ACACA, MSRB1, ZBTB7B, HELZ2, MCM9, RAPGEF1, C6orf132, MNT, MIEF1, ZNF768, ASAP2, SLC22A23, MAPK13, PLEKHB2, RNF213,
NACC1, ITGAM, CASZ1, SYPL2, HINT3, MRPS12, RP11-177C12.1, FBXO31, TAGLN2P1, MRC1, ABCC1, ELF4, SH2D5, VPS13D, PDIA3P1, VSIG8, ABC13-47488600E17.1, STAT5B, THBD, CNOT1, KCTD10, ZZEF1, TMPRSS6, ZHX3, USP31,
AMFR, IPO7P1, TMEM250, RP11-557J10.3, ANKRD52, GFI1, GUCY2D, TAPBP, FOCAD, IL6R, P2RY2, ELMO3, SLC25A1P5, PBX2P1, RAB11FIP4, FOXO3B, IGF1R, VDR, ACP5, RPS2, PRRC2B, MAP3K9, TRAF3, TBC1D13, IGHV3-23,
RP11-488C13.1, SLC7A6OS, STAT3, SLC25A15, SLFNL1, ZNF460, IFNLR1, MIDN, SLC2A3P1, CTC-429P9.4, DGCR8, RP11-341D18.5, SNX30, ITGB3, RP11-198M15.1, SYCE1, NUDT19P5, AL135787.1, ATP5F1AP2, CEP170B, AC027612.4, NKX2-8, WBP1L, RP11-259G18.1, ZGPAT
